lipoprotein metabolic process
Caenorhabditis elegans, Gene Ontology annotations

The chemical reactions and pathways involving any conjugated, water-soluble protein in which the covalently attached nonprotein group consists of a lipid or lipids.

Identifier: GO:0042157
Synonyms: lipoprotein metabolism
Parent terms: is a protein metabolic process
Child terms with annotated genes: lipoprotein biosynthetic process (1)
Aspect: biological process
Evidence codes: IBA biological aspect of ancestor; IEA electronic annotation

Genes annotated directly (4):
- F07F6.8 (Apolipoprotein L3-like): involved in, IEA
- F07F6.7 (Apolipoprotein L, 1): involved in, IEA
- dsc-4 (Microsomal triglyceride transfer protein homolog): involved in, IBA
- lea-1 (Plant Late Embryo Abundant (LEA) related): involved in, IEA

Further genes annotated to more specific terms (1):
- mom-1 (Protein-serine O-palmitoleoyltransferase porcupine)
